# inclusion body myopathy with Paget disease of bone and frontotemporal dementia

Organism: Drosophila melanogaster
Source: Alliance of Genome Resources disease annotations
Evidence codes: IEA electronic annotation

A syndrome that is characterized by progressive proximal muscle weakness, steolytic bone lesions consistent with Paget disease, and frontotemporal dementia and has material basis in mutation in the valosin containing protein.

Associated genes (5):
- TER94 (Transitional endoplasmic reticulum 94): implicated, CEA (P{UAS-TER94.R152H.C}unspecified) PMID:21304887; CEA (P{UAS-TER94.R152H.C}unspecified) PMID:26167652; CEA (P{UAS-TER94.R152H.C}unspecified) PMID:27500162; 12 more | implicated via orthology, IEA based on CDC48 (Sce), VCP (Hsa), Vcp (Mmu)
- Rpt6R (Regulatory particle triple-A ATPase 6-related): implicated via orthology, IEA based on RPT6 (Sce)
- Hrb98DE (Heterogeneous nuclear ribonucleoprotein at 98DE): implicated, CEC (P{UAS-Flag-Hrb98DE.D302V}unspecified) PMID:26744327 | implicated via orthology, IEA based on HNRNPA1 (Hsa), HNRNPA2B1 (Hsa)
- Hrb87F (Heterogeneous nuclear ribonucleoprotein at 87F): implicated via orthology, IEA based on HNRNPA1 (Hsa), HNRNPA2B1 (Hsa)
- Rpt6 (Regulatory particle triple-A ATPase 6): implicated via orthology, IEA based on RPT6 (Sce)

Further genes annotated to more specific terms (4):
AnxB11 sqd Rbp6 msi

Identifier: DOID:0050881
Synonyms: IBMPFD; INCLUSION BODY MYOPATHY WITH EARLY-ONSET PAGET DISEASE AND FRONTOTEMPORAL DEMENTIA; inclusion body myopathy with early-onset Paget disease of bone and-or frontotemporal dementia; inclusion body myopathy with Paget's disease of bone and frontotemporal dementia; Inclusion Body Myopathy with Paget Disease of Bone and-or Frontotemporal Dementia; Lower Motor Neuron Degeneration With Paget-Like Bone Disease
Parent terms: is a limb-girdle muscular dystrophy; is a syndrome; is a inclusion body myositis; is a Paget disease of bone; is a frontotemporal dementia
Child terms with annotated genes: inclusion body myopathy and brain white matter abnormalities (1); inclusion body myopathy with early-onset Paget disease of bone with or without frontotemporal dementia 2 (2); inclusion body myopathy with early-onset Paget disease of bone with or without frontotemporal dementia 1 (1); inclusion body myopathy with early-onset Paget disease of bone with or without frontotemporal dementia 3 (5)
